RNA-templated transcription
Schizosaccharomyces pombe, Gene Ontology annotations

The synthesis of an RNA transcript from an RNA template.

Identifier: GO:0001172
Synonyms: transcription, RNA-dependent; transcription, RNA-templated
Parent terms: is a RNA biosynthetic process; part of gene expression
Aspect: biological process
Evidence codes: IEA electronic annotation

Genes annotated directly (1):
- rdp1 (RNA-directed RNA polymerase (RDRC) Rdp1): involved in, IEA

Complexes and other annotated entities (1):
- RNA-directed RNA polymerase complex: involved in, IEA
